Organism: Caenorhabditis elegans
Source: WormBase phenotype annotations

Genes whose perturbation gives this phenotype (1):
- aak-2 (5'-AMP-activated protein kinase catalytic subunit alpha-2): (allele) WBPaper00035656

Phenotype: drug induced locomotion variant
Locomotion of the animal is not influenced by drug exposure in the same manner as control animals.
Identifier: WBPhenotype:0001872
Parent terms: is a drug response variant
